# endonuclease activity

Organism: Bos taurus
Source: Gene Ontology annotations
Aspect: molecular function
Evidence codes: IBA biological aspect of ancestor; IEA electronic annotation

Catalysis of the cleavage of ester linkages within nucleic acids by creating internal breaks.

Genes annotated directly (2):
- DIS3 (DIS3 homolog, exosome endoribonuclease and 3'-5' exoribonuclease): enables, IBA; IEA
- N4BP2 (NEDD4 binding protein 2): enables, IBA; IEA

Genes annotated directly: enables, IEA (21):
RAG1, APEX2, EXOG, APEX1, SMG6, SND1, LAS1L, REXO4, DNASE1L3, GIN1, NYNRIN, A0A3Q1M9V7, MUS81, MRE11, ERN2, ENDOV, ERN1, ANKLE1, METTL21E, RNASEH1, ZRANB3

Further genes annotated to more specific terms (89):
AGO2, AGO3, ALKBH1, ANKZF1, APLF, ASTE1, Bos taurus (cattle) Nuclear RNase P (ENSBTAG00000044337.3), Bos taurus (cattle) Nuclear RNase P (ENSBTAG00000044427.2), Bos taurus (cattle) Nuclear RNase P (ENSBTAG00000044600.2), Bos taurus (cattle) Nuclear RNase P (ENSBTAG00000045394.3, ENSBTAG00000048405.2), Bos taurus (cattle) Nuclear RNase P (ENSBTAG00000063290.1), CNPY4, CPSF3, DBR1, DCLRE1C, DFFB, DICER1, DNA2, DNASE1, DNASE1L1, DNASE2, DNASE2B, DROSHA, ELAC1, ELAC2,
EME1, EME2, ENDOG, ENDOU, ERCC1, ERCC4, EXO1, FASTKD5, FEN1, GEN1, HMGA2, INTS11, LACTB2, LOC280930, LOC282340, MBLAC1, MLH1, MRPL44, NEIL1, NEIL2, NEIL3, NME1, NOB1, NTHL1, NUDT12,
NUDT16, OGG1, PIWIL1, PIWIL2, PIWIL3, PLD6, PMS2, POLB, POP1, POP4, POP5, PPARG, PRORP, RAD50, RAD51C, RCL1, RIDA, RMRP, RNASEH2A, RNASEK, RNASET2, RPP21, RPP25, RPP30, RPP38,
RPP40, RPS3, SLFN14, SLX1A, TATDN1, TATDN3, TSEN34, TSNAX, UCHL3, XRCC5, XRCC6, ZC3H12A, ZC3H12B, ZC3H12D

Identifier: GO:0004519
Parent terms: is a nuclease activity
Child terms with annotated genes: DNA endonuclease activity (50); RNA endonuclease activity (61)
